Organism: Homo sapiens
Source: Enrichr library DepMap WG CRISPR Screens Broad CellLines 2019
Set type: genes whose CRISPR knockout reduces the fitness of a cancer cell line
Resource: https://depmap.org/

Genes (344):
ABCG1, ABHD17A, ACD, ACSL3, ACTR3, ADAT3, ANKRD11, ANO1, ARHGEF7, ARMC6, ARPC2, ASF1B, ASNS, ATG16L2, ATG2A, ATP1B3, ATP5F1A, ATP5MG, ATP6V0E1, BBS1, BET1, BIRC2, BRAT1, BRIP1, BRMS1,
BTAF1, C11orf68, C18orf32, C19orf67, C22orf39, C3orf38, CAMSAP2, CAPRIN1, CARNS1, CCDC85B, CCL3L3, CCNC, CCP110, CCS, CD2BP2, CDC25B, CDC42BPG, CDK2AP2, CEP152, CEPT1, CERCAM, CHCHD10, CHKA, CIT, CLPB,
CMIP, COA5, COG5, COG6, COG7, COQ7, COX10, CPAMD8, CPAP, CRISP1, CST6, CTBP2, CTC1, CTSF, CTU1, CYB5B, DDA1, DDX19B, DDX39B, DERL2, DGCR6, DGCR8, DIAPH3, DIDO1, DMKN,
DNAJB12, DNM1, DPF2, DPM3, DPPA5, DPY30, DYNC1LI2, EAF1, EDAR, EFR3A, EHBP1L1, EIF2AK4, EIF3J, ELOF1, EMC6, EMID1, ESCO2, FADD, FAIM, FAM219A, FAM86C1P, FECH, FIBP, FLII, FOXL2,
FOXM1, FUBP1, GAS2L2, GGT1, GOLGA6B, GOLGA6L10, GOLGA6L6, GOLGA8N, GON4L, GOT2, GP1BB, GPAT2, GPI, GPR152, GPR179, GPRIN2, GRK2, GSTP1, GTF3C3, GUCD1, H2AC14, H2AC18, H2BC10, H2BC15, HAO2,
HAUS2, HDHD5, HIC2, HNRNPCL1, HNRNPUL2, HOMER3, IDH3A, IHO1, IL18BP, INPPL1, INTS12, IRS2, ITGB1, ITIH4, IWS1, KCNA10, KCNJ4, KCTD10, KIF20A, KIF22, KMT2B, KPNA6, KRTAP10-9, KRTAP4-7, KRTAP5-1,
KRTAP5-3, KRTAP5-9, KRTDAP, KXD1, LCN10, LIG3, LIMS1, LIN54, LRP5, LTBP3, MAEA, MAP1LC3A, MAP3K11, MAP4K2, MARCHF5, MARK2, MATR3, MEAF6, MED15, MED24, MEN1, MIEN1, MOK, MPP3, MPPE1,
MTMR3, MTRNR2L1, MUS81, MYB, MYEOV, MYO18A, NAA40, NAGLU, NDUFB7, NDUFS8, NEK2, NFATC2IP, NFYA, NIPBL, NIPSNAP1, NPAS4, NPIPA5, NPIPB5, NPIPB6, NSRP1, OGDH, OGFOD1, OPA1, OPN4, OR10C1,
OR1E2, OR2A1, OR2A25, OR4N2, OSBP, OST4, OVGP1, PABIR1, PACS1, PAK2, PALB2, PARN, PCNT, PCNX3, PDE2A, PEX26, PHACTR4, PHKG1, PHOX2A, PIK3CA, PITPNM1, PIWIL3, PKHD1, PLPPR2, PMM2,
PNISR, POLD4, PPIAL4G, PPM1J, PPME1, PPP6R3, PRAMEF5, PROCA1, PRODH, PSG8, PTAR1, PTCD1, PTPN1, PTPRF, PXN, QRICH1, RAB10, RAB1B, RAB4A, RAB7A, RAC3, RAD50, RANBP1, RASL10A, RBM12,
RBM23, RBM33, RBM4, RBM5, RBX1, RCE1, RCOR2, RELA, RFC1, RHOA, RHOD, RILPL2, RIMBP3, RIMBP3B, RNASEH2A, RNF103, RNF123, RPP25L, RTKN, SAP130, SCYL1, SDF2L1, SEPHS1, SGPP1, SIPA1,
SLC1A5, SLC25A18, SLC2A1, SLC35B2, SNAI2, SNRPA, SNRPB2, SNX32, SOCS3, SOX15, SPDYC, SPTSSA, SREBF1, ST13, STAMBP, STT3B, STX4, SYPL2, SYT12, SYVN1, TAF12, TAF6L, TBX10, TEFM, TESMIN,
TIPARP, TM2D2, TM7SF2, TMEM134, TMEM223, TMEM97, TNPO1, TOP3B, TP63, TRAF2, TREML2, TRIM49C, TRMT61A, TSC2, TUBA4A, TVP23C, TYMS, UBE2C, UPF3A, UQCR10, USP17L5, USP19, VCPIP1, VPS4A, VPS4B,
VPS52, VPS54, XPOT, XTBD1, YAP1, YJEFN3, YPEL1, ZDHHC24, ZDHHC8, ZFP36L1, ZFP36L2, ZNF133, ZNF24, ZNF506, ZNF629, ZNF688, ZNF74, ZNRD2, ZSWIM7

Gene list: HSC-3
